Disease: autosomal dominant distal hereditary motor neuronopathy 10
Species: Homo sapiens
Database: Alliance of Genome Resources disease annotations
Description: An autosomal dominant distal hereditary motor neuronopathy that is characterized clinically by length-dependent motor neuropathy primarily affecting the lower limbs and that has material basis in heterozygous mutation in the EMILIN1 gene on chromosome 2p23.
Identifier: DOID:0081399
Synonyms: DHMN10; Distal Hereditary Motor Neuronopathy Type 10; distal hereditary motor neuronopathy type X; distal hereditary motor neuropathy 10; distal hereditary motor neuropathy type X; EMILIN-1-RELATED DISEASE
Parent terms: is a autosomal dominant distal hereditary motor neuronopathy
Evidence codes: IAGP association of genotype and phenotype

Associated genes (1):
- EMILIN1 (elastin microfibril interfacer 1): implicated, IAGP
